# Acetylcholine Receptor Activity (GO:0015464)

Organism: Homo sapiens
Source: Enrichr library GO Molecular Function 2026
Set type: genes annotated to a Gene Ontology molecular function
Resource: http://www.geneontology.org/

Genes (20):
- ANXA9 (annexin A9)
- CHRM1 (cholinergic receptor muscarinic 1)
- CHRM2 (cholinergic receptor muscarinic 2)
- CHRM3 (cholinergic receptor muscarinic 3)
- CHRM4 (cholinergic receptor muscarinic 4)
- CHRM5 (cholinergic receptor muscarinic 5)
- CHRNA1 (cholinergic receptor nicotinic alpha 1 subunit)
- CHRNA2 (cholinergic receptor nicotinic alpha 2 subunit)
- CHRNA3 (cholinergic receptor nicotinic alpha 3 subunit)
- CHRNA4 (cholinergic receptor nicotinic alpha 4 subunit)
- CHRNA5 (cholinergic receptor nicotinic alpha 5 subunit)
- CHRNA6 (cholinergic receptor nicotinic alpha 6 subunit)
- CHRNA7 (cholinergic receptor nicotinic alpha 7 subunit)
- CHRNB1 (cholinergic receptor nicotinic beta 1 subunit)
- CHRNB2 (cholinergic receptor nicotinic beta 2 subunit)
- CHRNB3 (cholinergic receptor nicotinic beta 3 subunit)
- CHRNB4 (cholinergic receptor nicotinic beta 4 subunit)
- CHRND (cholinergic receptor nicotinic delta subunit)
- CHRNE (cholinergic receptor nicotinic epsilon subunit)
- CHRNG (cholinergic receptor nicotinic gamma subunit)
